microRNA set: SERPINB3
Species: Homo sapiens
Database: miEAA, miRTarBase mature

microRNAs (4):
hsa-miR-3123, hsa-miR-4517, hsa-miR-556-5p, hsa-miR-6807-5p
